Organism: Homo sapiens
Source: Enrichr library Rummagene transcription factors
Set type: gene sets mined from supplementary tables of open-access papers
Resource: https://rummagene.com/

Genes (134):
- ACP1 (acid phosphatase 1)
- BUB3 (BUB3 mitotic checkpoint protein)
- CANX (calnexin)
- CBX3 (chromobox 3)
- CCT2 (chaperonin containing TCP1 subunit 2)
- CCT3 (chaperonin containing TCP1 subunit 3)
- CCT5 (chaperonin containing TCP1 subunit 5)
- CDK2 (cyclin dependent kinase 2)
- CDK4 (cyclin dependent kinase 4)
- CLNS1A (chloride nucleotide-sensitive channel 1A)
- CNBP (CCHC-type zinc finger nucleic acid binding protein)
- COPS5 (COP9 signalosome subunit 5)
- COX5A (cytochrome c oxidase subunit 5A)
- DDX21 (DExD-box helicase 21)
- DEK (DEK proto-oncogene)
- DHX15 (DEAH-box helicase 15)
- EEF1B2 (eukaryotic translation elongation factor 1 beta 2)
- EIF1AX (eukaryotic translation initiation factor 1A X-linked)
- EIF1AY (eukaryotic translation initiation factor 1A Y-linked)
- EIF2S1 (eukaryotic translation initiation factor 2 subunit alpha)
- EIF2S2 (eukaryotic translation initiation factor 2 subunit beta)
- EIF3J (eukaryotic translation initiation factor 3 subunit J)
- EIF4G2 (eukaryotic translation initiation factor 4 gamma 2)
- EIF4H (eukaryotic translation initiation factor 4H)
- EPRS1 (glutamyl-prolyl-tRNA synthetase 1)
- ERH (ERH mRNA splicing and mitosis factor)
- ETF1 (eukaryotic translation termination factor 1)
- FBL (fibrillarin rRNA 2'-O-methyltransferase)
- G3BP1 (G3BP stress granule assembly factor 1)
- GLO1 (glyoxalase I)
- GNL3 (G protein nucleolar 3)
- GSPT1 (G1 to S phase transition 1)
- HDAC2 (histone deacetylase 2)
- HNRNPA1 (heterogeneous nuclear ribonucleoprotein A1)
- HNRNPA1L2 (heterogeneous nuclear ribonucleoprotein A1 like 2)
- HNRNPA1L3 (heterogeneous nuclear ribonucleoprotein A1 like 3)
- HNRNPC (heterogeneous nuclear ribonucleoprotein C)
- HNRNPCL1 (heterogeneous nuclear ribonucleoprotein C like 1)
- HNRNPCL2 (heterogeneous nuclear ribonucleoprotein C like 2)
- HNRNPCL4 (heterogeneous nuclear ribonucleoprotein C like 4)
- HNRNPR (heterogeneous nuclear ribonucleoprotein R)
- HNRNPU (heterogeneous nuclear ribonucleoprotein U)
- HPRT1 (hypoxanthine phosphoribosyltransferase 1)
- HSP90AB1 (heat shock protein 90 alpha family class B member 1)
- HSP90AB3P (heat shock protein 90 alpha family class B member 3, pseudogene)
- HSPE1 (heat shock protein family E (Hsp10) member 1)
- IARS1 (isoleucyl-tRNA synthetase 1)
- IFRD1 (interferon related developmental regulator 1)
- ILF2 (interleukin enhancer binding factor 2)
- IMPDH2 (inosine monophosphate dehydrogenase 2)
- KARS1 (lysyl-tRNA synthetase 1)
- KPNB1 (karyopherin subunit beta 1)
- LDHA (lactate dehydrogenase A)
- MAD2L1 (mitotic arrest deficient 2 like 1)
- MCM4 (minichromosome maintenance complex component 4)
- MCM7 (minichromosome maintenance complex component 7)
- MRPL9 (mitochondrial ribosomal protein L9)
- MRPS18B (mitochondrial ribosomal protein S18B)
- NAP1L1 (nucleosome assembly protein 1 like 1)
- NCBP1 (nuclear cap binding protein subunit 1)
- NCBP2 (nuclear cap binding protein subunit 2)
- NCBP2L (nuclear cap binding protein subunit 2 like)
- NDUFAB1 (NADH:ubiquinone oxidoreductase subunit AB1)
- NME1 (NME/NM23 nucleoside diphosphate kinase 1)
- NOLC1 (nucleolar and coiled-body phosphoprotein 1)
- ODC1 (ornithine decarboxylase 1)
- ORC2 (origin recognition complex subunit 2)
- PA2G4 (proliferation-associated 2G4)
- PABPC1 (poly(A) binding protein cytoplasmic 1)
- PABPC3 (poly(A) binding protein cytoplasmic 3)
- PABPC4 (poly(A) binding protein cytoplasmic 4)
- PCNA (proliferating cell nuclear antigen)
- PGK1 (phosphoglycerate kinase 1)
- PPIA (peptidylprolyl isomerase A)
- PRDX3 (peroxiredoxin 3)
- PRDX4 (peroxiredoxin 4)
- PRPF31 (pre-mRNA processing factor 31)
- PSMA1 (proteasome 20S subunit alpha 1)
- PSMA2 (proteasome 20S subunit alpha 2)
- PSMA4 (proteasome 20S subunit alpha 4)
- PSMA6 (proteasome 20S subunit alpha 6)
- PSMA7 (proteasome 20S subunit alpha 7)
- PSMB2 (proteasome 20S subunit beta 2)
- PSMB3 (proteasome 20S subunit beta 3)
- PSMC4 (proteasome 26S subunit, ATPase 4)
- PSMC6 (proteasome 26S subunit, ATPase 6)
- PSMD1 (proteasome 26S subunit, non-ATPase 1)
- PSMD14 (proteasome 26S subunit, non-ATPase 14)
- PSMD7 (proteasome 26S subunit, non-ATPase 7)
- PSMD8 (proteasome 26S subunit, non-ATPase 8)
- PTGES3 (prostaglandin E synthase 3)
- PWP1 (PWP1 homolog, endonuclein)
- RAD23B (RAD23 nucleotide excision repair protein B)
- RAN (RAN, member RAS oncogene family)
- RFC4 (replication factor C subunit 4)
- RPL14 (ribosomal protein L14)
- RPL34 (ribosomal protein L34)
- RPL6 (ribosomal protein L6)
- RPLP0 (ribosomal protein lateral stalk subunit P0)
- RPLP0P6 (ribosomal protein lateral stalk subunit P0 pseudogene 6)
- RPS10 (ribosomal protein S10)
- RPS2 (ribosomal protein S2)
- RPS3 (ribosomal protein S3)
- RPS5 (ribosomal protein S5)
- RPS6 (ribosomal protein S6)
- SET (SET nuclear proto-oncogene)
- SETSIP (SET like protein)
- SF3B3 (splicing factor 3b subunit 3)
- SLC25A3 (solute carrier family 25 member 3)
- SMARCC1 (SWI/SNF related BAF chromatin remodeling complex subunit C1)
- SNRPB2 (small nuclear ribonucleoprotein polypeptide B2)
- SNRPD1 (small nuclear ribonucleoprotein D1 polypeptide)
- SNRPD2 (small nuclear ribonucleoprotein D2 polypeptide)
- SNRPD3 (small nuclear ribonucleoprotein D3 polypeptide)
- SNRPG (small nuclear ribonucleoprotein polypeptide G)
- SNRPGP15 (small nuclear ribonucleoprotein polypeptide G pseudogene 15)
- SRPK1 (SRSF protein kinase 1)
- SSB (small RNA binding exonuclease protection factor La)
- SSBP1 (single stranded DNA binding protein 1)
- SYNCRIP (synaptotagmin binding cytoplasmic RNA interacting protein)
- TCP1 (t-complex 1)
- TOMM70 (translocase of outer mitochondrial membrane 70)
- TRA2B (transformer 2 beta homolog)
- UBA2 (ubiquitin like modifier activating enzyme 2)
- UBE2E1 (ubiquitin conjugating enzyme E2 E1)
- USP1 (ubiquitin specific peptidase 1)
- VBP1 (VHL binding protein 1)
- VDAC1 (voltage dependent anion channel 1)
- VDAC3 (voltage dependent anion channel 3)
- XPO1 (exportin 1)
- XPOT (exportin for tRNA)
- XRCC6 (X-ray repair cross complementing 6)
- YWHAE (tyrosine 3-monooxygenase/tryptophan 5-monooxygenase activation protein epsilon)
- YWHAQ (tyrosine 3-monooxygenase/tryptophan 5-monooxygenase activation protein theta)

Gene set: PMC6761092-41467 2019 12298 MOESM14 ESM.xlsx-SData 11-Supplementary Data 11 MYC Targets V1 HPFS PHS Leading Edge Non-Leading Edge And Randomly Picked Genes MYC
Study: PMC6761092
